Mitophagy - animal
Homo sapiens, miEAA, KEGG mature

microRNAs (1229):
hsa-let-7a-2-3p, hsa-let-7a-5p, hsa-let-7b-5p, hsa-let-7c-3p, hsa-let-7c-5p, hsa-let-7d-5p, hsa-let-7e-5p, hsa-let-7f-2-3p, hsa-let-7f-5p, hsa-let-7g-3p, hsa-let-7g-5p, hsa-let-7i-5p, hsa-miR-1-3p, hsa-miR-100-3p, hsa-miR-100-5p, hsa-miR-101-3p, hsa-miR-103a-2-5p, hsa-miR-103a-3p, hsa-miR-105-5p, hsa-miR-106a-3p, hsa-miR-106a-5p, hsa-miR-106b-3p, hsa-miR-106b-5p, hsa-miR-107, hsa-miR-10a-5p,
hsa-miR-10b-5p, hsa-miR-1178-3p, hsa-miR-1179, hsa-miR-1182, hsa-miR-1183, hsa-miR-1184, hsa-miR-1185-1-3p, hsa-miR-1185-2-3p, hsa-miR-1185-5p, hsa-miR-1193, hsa-miR-1199-3p, hsa-miR-1199-5p, hsa-miR-1200, hsa-miR-1205, hsa-miR-1207-3p, hsa-miR-1207-5p, hsa-miR-122-5p, hsa-miR-1225-3p, hsa-miR-1226-5p, hsa-miR-1227-5p, hsa-miR-1228-3p, hsa-miR-1229-3p, hsa-miR-122b-5p, hsa-miR-1231, hsa-miR-1233-5p,
hsa-miR-1236-3p, hsa-miR-1237-3p, hsa-miR-124-3p, hsa-miR-124-5p, hsa-miR-1245b-3p, hsa-miR-1247-3p, hsa-miR-1248, hsa-miR-1249-5p, hsa-miR-1251-5p, hsa-miR-1252-3p, hsa-miR-1252-5p, hsa-miR-1253, hsa-miR-1255b-2-3p, hsa-miR-125a-5p, hsa-miR-125b-1-3p, hsa-miR-125b-5p, hsa-miR-126-3p, hsa-miR-126-5p, hsa-miR-1260a, hsa-miR-1260b, hsa-miR-1261, hsa-miR-1262, hsa-miR-1264, hsa-miR-1265, hsa-miR-1266-3p,
hsa-miR-1268a, hsa-miR-1268b, hsa-miR-1273h-5p, hsa-miR-1277-5p, hsa-miR-128-3p, hsa-miR-1282, hsa-miR-1283, hsa-miR-1285-3p, hsa-miR-1287-3p, hsa-miR-1287-5p, hsa-miR-1289, hsa-miR-129-5p, hsa-miR-1293, hsa-miR-1294, hsa-miR-1295b-3p, hsa-miR-1295b-5p, hsa-miR-1296-3p, hsa-miR-1299, hsa-miR-1301-3p, hsa-miR-1302, hsa-miR-1303, hsa-miR-1304-5p, hsa-miR-1307-3p, hsa-miR-130a-3p, hsa-miR-130b-3p,
hsa-miR-130b-5p, hsa-miR-132-3p, hsa-miR-1321, hsa-miR-1322, hsa-miR-1324, hsa-miR-133a-3p, hsa-miR-133b, hsa-miR-134-5p, hsa-miR-1343-3p, hsa-miR-1343-5p, hsa-miR-135a-5p, hsa-miR-136-5p, hsa-miR-137-3p, hsa-miR-138-1-3p, hsa-miR-138-5p, hsa-miR-139-5p, hsa-miR-140-3p, hsa-miR-141-3p, hsa-miR-141-5p, hsa-miR-142-3p, hsa-miR-142-5p, hsa-miR-143-3p, hsa-miR-143-5p, hsa-miR-145-5p, hsa-miR-1468-3p,
hsa-miR-146a-5p, hsa-miR-146b-5p, hsa-miR-1470, hsa-miR-147a, hsa-miR-147b-3p, hsa-miR-148a-3p, hsa-miR-148b-3p, hsa-miR-148b-5p, hsa-miR-149-3p, hsa-miR-149-5p, hsa-miR-150-3p, hsa-miR-150-5p, hsa-miR-151a-3p, hsa-miR-151a-5p, hsa-miR-152-3p, hsa-miR-153-5p, hsa-miR-155-3p, hsa-miR-155-5p, hsa-miR-15a-3p, hsa-miR-15a-5p, hsa-miR-15b-5p, hsa-miR-16-2-3p, hsa-miR-16-5p, hsa-miR-17-3p, hsa-miR-17-5p,
hsa-miR-181a-5p, hsa-miR-181b-5p, hsa-miR-181c-5p, hsa-miR-181d-5p, hsa-miR-182-5p, hsa-miR-1825, hsa-miR-1827, hsa-miR-183-5p, hsa-miR-184, hsa-miR-185-5p, hsa-miR-186-3p, hsa-miR-186-5p, hsa-miR-188-3p, hsa-miR-18a-3p, hsa-miR-18a-5p, hsa-miR-18b-5p, hsa-miR-1908-3p, hsa-miR-1909-3p, hsa-miR-190a-3p, hsa-miR-190a-5p, hsa-miR-190b-5p, hsa-miR-1910-3p, hsa-miR-1912-3p, hsa-miR-1913, hsa-miR-1914-3p,
hsa-miR-1914-5p, hsa-miR-1915-5p, hsa-miR-192-3p, hsa-miR-192-5p, hsa-miR-193a-3p, hsa-miR-193a-5p, hsa-miR-193b-3p, hsa-miR-193b-5p, hsa-miR-194-3p, hsa-miR-195-3p, hsa-miR-195-5p, hsa-miR-196a-3p, hsa-miR-196a-5p, hsa-miR-196b-5p, hsa-miR-197-3p, hsa-miR-197-5p, hsa-miR-1972, hsa-miR-1976, hsa-miR-198, hsa-miR-199a-3p, hsa-miR-199a-5p, hsa-miR-199b-5p, hsa-miR-19a-3p, hsa-miR-19b-3p, hsa-miR-200a-3p,
hsa-miR-200b-3p, hsa-miR-200c-3p, hsa-miR-200c-5p, hsa-miR-202-3p, hsa-miR-203a-3p, hsa-miR-204-3p, hsa-miR-204-5p, hsa-miR-205-5p, hsa-miR-2054, hsa-miR-206, hsa-miR-208a-3p, hsa-miR-208b-3p, hsa-miR-20a-5p, hsa-miR-20b-5p, hsa-miR-21-5p, hsa-miR-210-3p, hsa-miR-211-3p, hsa-miR-211-5p, hsa-miR-2110, hsa-miR-2113, hsa-miR-2116-3p, hsa-miR-212-3p, hsa-miR-212-5p, hsa-miR-214-3p, hsa-miR-214-5p,
hsa-miR-215-3p, hsa-miR-215-5p, hsa-miR-216a-3p, hsa-miR-216a-5p, hsa-miR-216b-3p, hsa-miR-216b-5p, hsa-miR-217-5p, hsa-miR-218-5p, hsa-miR-219a-2-3p, hsa-miR-219b-3p, hsa-miR-22-3p, hsa-miR-221-3p, hsa-miR-222-3p, hsa-miR-223-3p, hsa-miR-224-3p, hsa-miR-224-5p, hsa-miR-2276-3p, hsa-miR-2276-5p, hsa-miR-2278, hsa-miR-2355-3p, hsa-miR-2355-5p, hsa-miR-2392, hsa-miR-23a-3p, hsa-miR-23a-5p, hsa-miR-23b-3p,
hsa-miR-23b-5p, hsa-miR-24-3p, hsa-miR-2467-3p, hsa-miR-2467-5p, hsa-miR-25-3p, hsa-miR-25-5p, hsa-miR-2681-5p, hsa-miR-2682-3p, hsa-miR-2682-5p, hsa-miR-26a-1-3p, hsa-miR-26a-5p, hsa-miR-26b-5p, hsa-miR-27a-3p, hsa-miR-27b-3p, hsa-miR-27b-5p, hsa-miR-28-3p, hsa-miR-28-5p, hsa-miR-296-3p, hsa-miR-296-5p, hsa-miR-298, hsa-miR-299-3p, hsa-miR-299-5p, hsa-miR-29a-3p, hsa-miR-29b-3p, hsa-miR-29c-3p,
hsa-miR-300, hsa-miR-301a-3p, hsa-miR-301b-3p, hsa-miR-302a-3p, hsa-miR-302b-3p, hsa-miR-302c-3p, hsa-miR-302d-3p, hsa-miR-302e, hsa-miR-3065-5p, hsa-miR-3074-3p, hsa-miR-30a-3p, hsa-miR-30a-5p, hsa-miR-30b-3p, hsa-miR-30b-5p, hsa-miR-30c-1-3p, hsa-miR-30c-2-3p, hsa-miR-30c-5p, hsa-miR-30d-3p, hsa-miR-30d-5p, hsa-miR-30e-3p, hsa-miR-30e-5p, hsa-miR-31-3p, hsa-miR-31-5p, hsa-miR-3115, hsa-miR-3120-3p,
hsa-miR-3121-3p, hsa-miR-3123, hsa-miR-3124-3p, hsa-miR-3124-5p, hsa-miR-3125, hsa-miR-3127-3p, hsa-miR-3128, hsa-miR-3132, hsa-miR-3133, hsa-miR-3134, hsa-miR-3135b, hsa-miR-3137, hsa-miR-3139, hsa-miR-3140-5p, hsa-miR-3143, hsa-miR-3148, hsa-miR-3150a-3p, hsa-miR-3150b-3p, hsa-miR-3152-3p, hsa-miR-3152-5p, hsa-miR-3153, hsa-miR-3154, hsa-miR-3156-3p, hsa-miR-3158-5p, hsa-miR-3160-3p,
hsa-miR-3160-5p, hsa-miR-3161, hsa-miR-3162-3p, hsa-miR-3163, hsa-miR-3165, hsa-miR-3170, hsa-miR-3173-3p, hsa-miR-3175, hsa-miR-3178, hsa-miR-3179, hsa-miR-3180-5p, hsa-miR-3184-5p, hsa-miR-3186-5p, hsa-miR-3187-3p, hsa-miR-3187-5p, hsa-miR-3188, hsa-miR-3190-3p, hsa-miR-3190-5p, hsa-miR-3192-5p, hsa-miR-3198, hsa-miR-32-5p, hsa-miR-3202, hsa-miR-320a-3p, hsa-miR-320b, hsa-miR-320c,
hsa-miR-320d, hsa-miR-320e, hsa-miR-324-3p, hsa-miR-324-5p, hsa-miR-326, hsa-miR-329-3p, hsa-miR-329-5p, hsa-miR-330-3p, hsa-miR-330-5p, hsa-miR-331-3p, hsa-miR-335-5p, hsa-miR-337-3p, hsa-miR-338-3p, hsa-miR-338-5p, hsa-miR-339-5p, hsa-miR-33a-3p, hsa-miR-33a-5p, hsa-miR-33b-5p, hsa-miR-340-5p, hsa-miR-342-3p, hsa-miR-342-5p, hsa-miR-34a-5p, hsa-miR-34b-5p, hsa-miR-34c-5p, hsa-miR-3529-3p,
hsa-miR-3605-5p, hsa-miR-3606-3p, hsa-miR-3609, hsa-miR-361-3p, hsa-miR-361-5p, hsa-miR-3612, hsa-miR-3613-3p, hsa-miR-3614-3p, hsa-miR-3616-3p, hsa-miR-3617-5p, hsa-miR-3618, hsa-miR-3619-3p, hsa-miR-3619-5p, hsa-miR-362-3p, hsa-miR-3620-3p, hsa-miR-3621, hsa-miR-3622a-3p, hsa-miR-3622b-3p, hsa-miR-363-3p, hsa-miR-363-5p, hsa-miR-3650, hsa-miR-3652, hsa-miR-3658, hsa-miR-365a-3p, hsa-miR-365b-3p,
hsa-miR-3661, hsa-miR-3662, hsa-miR-3666, hsa-miR-3667-3p, hsa-miR-3668, hsa-miR-367-3p, hsa-miR-3671, hsa-miR-3672, hsa-miR-3674, hsa-miR-3678-3p, hsa-miR-3679-3p, hsa-miR-3679-5p, hsa-miR-3680-3p, hsa-miR-3681-3p, hsa-miR-3688-5p, hsa-miR-3689a-3p, hsa-miR-3689a-5p, hsa-miR-3689b-3p, hsa-miR-3689b-5p, hsa-miR-3689c, hsa-miR-3689d, hsa-miR-3689e, hsa-miR-3689f, hsa-miR-369-3p, hsa-miR-3690,
hsa-miR-3691-3p, hsa-miR-3692-3p, hsa-miR-370-3p, hsa-miR-370-5p, hsa-miR-371a-3p, hsa-miR-371a-5p, hsa-miR-371b-5p, hsa-miR-372-3p, hsa-miR-372-5p, hsa-miR-373-3p, hsa-miR-373-5p, hsa-miR-374a-5p, hsa-miR-374b-3p, hsa-miR-374b-5p, hsa-miR-374c-5p, hsa-miR-375-3p, hsa-miR-376b-3p, hsa-miR-377-3p, hsa-miR-377-5p, hsa-miR-378a-3p, hsa-miR-378a-5p, hsa-miR-382-5p, hsa-miR-383-5p, hsa-miR-384, hsa-miR-3908,
hsa-miR-3909, hsa-miR-3915, hsa-miR-3916, hsa-miR-3918, hsa-miR-3919, hsa-miR-3921, hsa-miR-3925-5p, hsa-miR-3926, hsa-miR-3927-5p, hsa-miR-3928-3p, hsa-miR-3928-5p, hsa-miR-3929, hsa-miR-3940-3p, hsa-miR-3941, hsa-miR-3944-5p, hsa-miR-3945, hsa-miR-3974, hsa-miR-3975, hsa-miR-3978, hsa-miR-410-3p, hsa-miR-411-5p, hsa-miR-421, hsa-miR-423-3p, hsa-miR-423-5p, hsa-miR-424-5p,
hsa-miR-425-5p, hsa-miR-4252, hsa-miR-4253, hsa-miR-4257, hsa-miR-4259, hsa-miR-4260, hsa-miR-4263, hsa-miR-4270, hsa-miR-4271, hsa-miR-4272, hsa-miR-4274, hsa-miR-4275, hsa-miR-4276, hsa-miR-4279, hsa-miR-4280, hsa-miR-4282, hsa-miR-4283, hsa-miR-4286, hsa-miR-4287, hsa-miR-429, hsa-miR-4290, hsa-miR-4292, hsa-miR-4293, hsa-miR-4294, hsa-miR-4295,
hsa-miR-4298, hsa-miR-4300, hsa-miR-4301, hsa-miR-4303, hsa-miR-4306, hsa-miR-4308, hsa-miR-4309, hsa-miR-431-5p, hsa-miR-4312, hsa-miR-4313, hsa-miR-4314, hsa-miR-4319, hsa-miR-4325, hsa-miR-4328, hsa-miR-4329, hsa-miR-433-3p, hsa-miR-4418, hsa-miR-4422, hsa-miR-4423-5p, hsa-miR-4427, hsa-miR-4428, hsa-miR-4429, hsa-miR-4430, hsa-miR-4432, hsa-miR-4433a-5p,
hsa-miR-4433b-5p, hsa-miR-4434, hsa-miR-4435, hsa-miR-4436a, hsa-miR-4436b-3p, hsa-miR-4437, hsa-miR-4438, hsa-miR-4441, hsa-miR-4446-3p, hsa-miR-4451, hsa-miR-4455, hsa-miR-4458, hsa-miR-4463, hsa-miR-4464, hsa-miR-4467, hsa-miR-4468, hsa-miR-4469, hsa-miR-4470, hsa-miR-4474-5p, hsa-miR-4475, hsa-miR-4478, hsa-miR-4480, hsa-miR-4483, hsa-miR-4484, hsa-miR-4486,
hsa-miR-4487, hsa-miR-4490, hsa-miR-4491, hsa-miR-4493, hsa-miR-4494, hsa-miR-4495, hsa-miR-4499, hsa-miR-449a, hsa-miR-449b-3p, hsa-miR-449b-5p, hsa-miR-449c-5p, hsa-miR-4500, hsa-miR-4504, hsa-miR-4505, hsa-miR-450a-1-3p, hsa-miR-450a-2-3p, hsa-miR-450b-5p, hsa-miR-4510, hsa-miR-4512, hsa-miR-4513, hsa-miR-4516, hsa-miR-451b, hsa-miR-452-5p, hsa-miR-4524a-3p, hsa-miR-4524a-5p,
hsa-miR-4524b-3p, hsa-miR-4524b-5p, hsa-miR-4530, hsa-miR-4531, hsa-miR-4533, hsa-miR-4534, hsa-miR-4537, hsa-miR-454-3p, hsa-miR-455-3p, hsa-miR-4632-3p, hsa-miR-4632-5p, hsa-miR-4635, hsa-miR-4638-5p, hsa-miR-4643, hsa-miR-4644, hsa-miR-4646-5p, hsa-miR-4648, hsa-miR-4649-3p, hsa-miR-4649-5p, hsa-miR-4650-5p, hsa-miR-4651, hsa-miR-4653-3p, hsa-miR-4653-5p, hsa-miR-4657, hsa-miR-4659a-3p,
hsa-miR-4659b-3p, hsa-miR-466, hsa-miR-4662a-5p, hsa-miR-4664-5p, hsa-miR-4666b, hsa-miR-4667-5p, hsa-miR-4668-3p, hsa-miR-4668-5p, hsa-miR-4671-3p, hsa-miR-4672, hsa-miR-4676-5p, hsa-miR-4680-3p, hsa-miR-4681, hsa-miR-4682, hsa-miR-4684-5p, hsa-miR-4685-3p, hsa-miR-4685-5p, hsa-miR-4686, hsa-miR-4689, hsa-miR-4691-3p, hsa-miR-4691-5p, hsa-miR-4694-5p, hsa-miR-4695-5p, hsa-miR-4696, hsa-miR-4697-3p,
hsa-miR-4698, hsa-miR-4700-5p, hsa-miR-4701-3p, hsa-miR-4701-5p, hsa-miR-4709-3p, hsa-miR-4710, hsa-miR-4711-3p, hsa-miR-4711-5p, hsa-miR-4712-3p, hsa-miR-4713-5p, hsa-miR-4714-3p, hsa-miR-4716-3p, hsa-miR-4719, hsa-miR-4720-3p, hsa-miR-4721, hsa-miR-4722-3p, hsa-miR-4722-5p, hsa-miR-4724-5p, hsa-miR-4725-3p, hsa-miR-4728-5p, hsa-miR-4731-5p, hsa-miR-4734, hsa-miR-4735-3p, hsa-miR-4736, hsa-miR-4738-3p,
hsa-miR-4739, hsa-miR-4742-3p, hsa-miR-4746-3p, hsa-miR-4747-5p, hsa-miR-4748, hsa-miR-4749-3p, hsa-miR-4753-3p, hsa-miR-4753-5p, hsa-miR-4755-3p, hsa-miR-4755-5p, hsa-miR-4756-3p, hsa-miR-4756-5p, hsa-miR-4761-5p, hsa-miR-4762-5p, hsa-miR-4763-3p, hsa-miR-4764-5p, hsa-miR-4768-3p, hsa-miR-4768-5p, hsa-miR-4769-3p, hsa-miR-4772-3p, hsa-miR-4772-5p, hsa-miR-4774-5p, hsa-miR-4775, hsa-miR-4776-5p, hsa-miR-4778-3p,
hsa-miR-4779, hsa-miR-4781-3p, hsa-miR-4783-5p, hsa-miR-4784, hsa-miR-4786-3p, hsa-miR-4786-5p, hsa-miR-4789-3p, hsa-miR-4793-3p, hsa-miR-4795-3p, hsa-miR-4795-5p, hsa-miR-4796-3p, hsa-miR-4797-5p, hsa-miR-4799-5p, hsa-miR-4804-3p, hsa-miR-4804-5p, hsa-miR-483-3p, hsa-miR-483-5p, hsa-miR-484, hsa-miR-485-5p, hsa-miR-486-3p, hsa-miR-487b-3p, hsa-miR-488-3p, hsa-miR-488-5p, hsa-miR-489-3p, hsa-miR-491-5p,
hsa-miR-493-3p, hsa-miR-493-5p, hsa-miR-494-3p, hsa-miR-495-5p, hsa-miR-496, hsa-miR-497-3p, hsa-miR-497-5p, hsa-miR-498-5p, hsa-miR-499a-5p, hsa-miR-5000-3p, hsa-miR-5002-5p, hsa-miR-5003-5p, hsa-miR-5004-5p, hsa-miR-5006-3p, hsa-miR-5007-5p, hsa-miR-5009-3p, hsa-miR-500a-5p, hsa-miR-500b-3p, hsa-miR-5010-3p, hsa-miR-5011-5p, hsa-miR-502-5p, hsa-miR-504-3p, hsa-miR-504-5p, hsa-miR-505-3p, hsa-miR-505-5p,
hsa-miR-507, hsa-miR-508-5p, hsa-miR-5087, hsa-miR-5088-3p, hsa-miR-5089-3p, hsa-miR-5089-5p, hsa-miR-509-3-5p, hsa-miR-509-5p, hsa-miR-5093, hsa-miR-5094, hsa-miR-510-3p, hsa-miR-512-3p, hsa-miR-513a-3p, hsa-miR-513a-5p, hsa-miR-513b-3p, hsa-miR-513c-3p, hsa-miR-513c-5p, hsa-miR-514a-5p, hsa-miR-514b-5p, hsa-miR-5189-3p, hsa-miR-5189-5p, hsa-miR-518a-5p, hsa-miR-518c-3p, hsa-miR-518d-5p, hsa-miR-518e-3p,
hsa-miR-518e-5p, hsa-miR-518f-5p, hsa-miR-5190, hsa-miR-5192, hsa-miR-5193, hsa-miR-5194, hsa-miR-5195-3p, hsa-miR-5196-3p, hsa-miR-5196-5p, hsa-miR-5197-3p, hsa-miR-5197-5p, hsa-miR-519a-3p, hsa-miR-519a-5p, hsa-miR-519b-3p, hsa-miR-519b-5p, hsa-miR-519c-3p, hsa-miR-519c-5p, hsa-miR-519d-3p, hsa-miR-520a-3p, hsa-miR-520a-5p, hsa-miR-520b-3p, hsa-miR-520c-3p, hsa-miR-520c-5p, hsa-miR-520d-3p, hsa-miR-520e-3p,
hsa-miR-520f-3p, hsa-miR-520f-5p, hsa-miR-520g-3p, hsa-miR-520g-5p, hsa-miR-520h, hsa-miR-522-5p, hsa-miR-523-5p, hsa-miR-525-5p, hsa-miR-526a-5p, hsa-miR-526b-3p, hsa-miR-526b-5p, hsa-miR-527, hsa-miR-532-3p, hsa-miR-539-5p, hsa-miR-541-3p, hsa-miR-541-5p, hsa-miR-543, hsa-miR-545-3p, hsa-miR-545-5p, hsa-miR-548aa, hsa-miR-548ae-3p, hsa-miR-548ag, hsa-miR-548ah-3p, hsa-miR-548ah-5p, hsa-miR-548ai,
hsa-miR-548aj-3p, hsa-miR-548aj-5p, hsa-miR-548am-3p, hsa-miR-548ap-3p, hsa-miR-548aq-3p, hsa-miR-548as-3p, hsa-miR-548at-3p, hsa-miR-548au-3p, hsa-miR-548av-3p, hsa-miR-548aw, hsa-miR-548ay-3p, hsa-miR-548az-5p, hsa-miR-548b-3p, hsa-miR-548ba, hsa-miR-548c-3p, hsa-miR-548e-5p, hsa-miR-548f-5p, hsa-miR-548g-5p, hsa-miR-548j-3p, hsa-miR-548n, hsa-miR-548p, hsa-miR-548s, hsa-miR-548t-3p, hsa-miR-548t-5p, hsa-miR-548u,
hsa-miR-548x-3p, hsa-miR-548x-5p, hsa-miR-549a-3p, hsa-miR-551b-5p, hsa-miR-555, hsa-miR-557, hsa-miR-5572, hsa-miR-558, hsa-miR-5580-5p, hsa-miR-5581-3p, hsa-miR-5582-3p, hsa-miR-5582-5p, hsa-miR-5584-5p, hsa-miR-5585-3p, hsa-miR-5586-3p, hsa-miR-5587-3p, hsa-miR-5588-3p, hsa-miR-5589-5p, hsa-miR-5590-3p, hsa-miR-5590-5p, hsa-miR-5591-5p, hsa-miR-561-5p, hsa-miR-5681a, hsa-miR-5681b, hsa-miR-5684,
hsa-miR-5690, hsa-miR-5691, hsa-miR-5692a, hsa-miR-5692b, hsa-miR-5692c, hsa-miR-5693, hsa-miR-5698, hsa-miR-570-5p, hsa-miR-5702, hsa-miR-5703, hsa-miR-5707, hsa-miR-571, hsa-miR-574-5p, hsa-miR-575, hsa-miR-576-3p, hsa-miR-576-5p, hsa-miR-578, hsa-miR-5787, hsa-miR-580-3p, hsa-miR-585-3p, hsa-miR-586, hsa-miR-587, hsa-miR-588, hsa-miR-589-3p, hsa-miR-590-3p,
hsa-miR-590-5p, hsa-miR-591, hsa-miR-592, hsa-miR-593-3p, hsa-miR-595, hsa-miR-599, hsa-miR-603, hsa-miR-605-3p, hsa-miR-605-5p, hsa-miR-6069, hsa-miR-607, hsa-miR-6076, hsa-miR-6077, hsa-miR-6078, hsa-miR-6079, hsa-miR-608, hsa-miR-6081, hsa-miR-6083, hsa-miR-6086, hsa-miR-610, hsa-miR-612, hsa-miR-6124, hsa-miR-6126, hsa-miR-6127, hsa-miR-6128,
hsa-miR-6129, hsa-miR-613, hsa-miR-6130, hsa-miR-6132, hsa-miR-6133, hsa-miR-6134, hsa-miR-615-3p, hsa-miR-616-5p, hsa-miR-6165, hsa-miR-619-5p, hsa-miR-621, hsa-miR-622, hsa-miR-624-3p, hsa-miR-625-3p, hsa-miR-625-5p, hsa-miR-627-3p, hsa-miR-627-5p, hsa-miR-629-3p, hsa-miR-631, hsa-miR-633, hsa-miR-636, hsa-miR-638, hsa-miR-641, hsa-miR-642a-3p, hsa-miR-642a-5p,
hsa-miR-642b-3p, hsa-miR-642b-5p, hsa-miR-643, hsa-miR-646, hsa-miR-6499-3p, hsa-miR-650, hsa-miR-6501-3p, hsa-miR-6501-5p, hsa-miR-6506-5p, hsa-miR-6507-5p, hsa-miR-651-3p, hsa-miR-651-5p, hsa-miR-6510-5p, hsa-miR-6511a-3p, hsa-miR-6511a-5p, hsa-miR-6511b-3p, hsa-miR-6512-3p, hsa-miR-6514-5p, hsa-miR-6515-5p, hsa-miR-652-3p, hsa-miR-653-3p, hsa-miR-653-5p, hsa-miR-654-5p, hsa-miR-655-3p, hsa-miR-658,
hsa-miR-660-3p, hsa-miR-661, hsa-miR-663a, hsa-miR-664a-3p, hsa-miR-665, hsa-miR-670-3p, hsa-miR-670-5p, hsa-miR-671-5p, hsa-miR-6716-5p, hsa-miR-6720-5p, hsa-miR-6721-5p, hsa-miR-6722-3p, hsa-miR-6726-5p, hsa-miR-6727-3p, hsa-miR-6729-5p, hsa-miR-6730-5p, hsa-miR-6731-5p, hsa-miR-6732-5p, hsa-miR-6733-5p, hsa-miR-6734-3p, hsa-miR-6734-5p, hsa-miR-6735-5p, hsa-miR-6736-5p, hsa-miR-6737-5p, hsa-miR-6738-5p,
hsa-miR-6739-5p, hsa-miR-6741-3p, hsa-miR-6741-5p, hsa-miR-6745, hsa-miR-6746-5p, hsa-miR-6747-3p, hsa-miR-6747-5p, hsa-miR-6748-5p, hsa-miR-6749-3p, hsa-miR-675-5p, hsa-miR-6751-3p, hsa-miR-6751-5p, hsa-miR-6752-3p, hsa-miR-6752-5p, hsa-miR-6753-3p, hsa-miR-6753-5p, hsa-miR-6754-5p, hsa-miR-6755-5p, hsa-miR-6756-3p, hsa-miR-6756-5p, hsa-miR-6758-5p, hsa-miR-6759-5p, hsa-miR-676-3p, hsa-miR-6760-5p, hsa-miR-6763-5p,
hsa-miR-6765-3p, hsa-miR-6765-5p, hsa-miR-6766-5p, hsa-miR-6768-3p, hsa-miR-6769a-5p, hsa-miR-6769b-5p, hsa-miR-6770-3p, hsa-miR-6770-5p, hsa-miR-6771-3p, hsa-miR-6771-5p, hsa-miR-6773-3p, hsa-miR-6776-5p, hsa-miR-6778-3p, hsa-miR-6778-5p, hsa-miR-6779-5p, hsa-miR-6780a-5p, hsa-miR-6780b-5p, hsa-miR-6781-3p, hsa-miR-6781-5p, hsa-miR-6782-5p, hsa-miR-6783-3p, hsa-miR-6783-5p, hsa-miR-6784-3p, hsa-miR-6785-5p, hsa-miR-6786-5p,
hsa-miR-6788-5p, hsa-miR-6791-3p, hsa-miR-6791-5p, hsa-miR-6792-3p, hsa-miR-6792-5p, hsa-miR-6793-3p, hsa-miR-6793-5p, hsa-miR-6794-5p, hsa-miR-6795-3p, hsa-miR-6796-3p, hsa-miR-6797-3p, hsa-miR-6797-5p, hsa-miR-6798-5p, hsa-miR-6799-5p, hsa-miR-6801-3p, hsa-miR-6801-5p, hsa-miR-6802-3p, hsa-miR-6803-5p, hsa-miR-6805-3p, hsa-miR-6805-5p, hsa-miR-6806-3p, hsa-miR-6806-5p, hsa-miR-6807-3p, hsa-miR-6807-5p, hsa-miR-6808-5p,
hsa-miR-6809-3p, hsa-miR-6810-3p, hsa-miR-6812-5p, hsa-miR-6815-3p, hsa-miR-6815-5p, hsa-miR-6817-3p, hsa-miR-6817-5p, hsa-miR-6818-3p, hsa-miR-6818-5p, hsa-miR-6819-3p, hsa-miR-6819-5p, hsa-miR-6825-5p, hsa-miR-6826-3p, hsa-miR-6828-5p, hsa-miR-6829-3p, hsa-miR-6829-5p, hsa-miR-6830-5p, hsa-miR-6832-3p, hsa-miR-6832-5p, hsa-miR-6833-3p, hsa-miR-6833-5p, hsa-miR-6834-5p, hsa-miR-6835-3p, hsa-miR-6835-5p, hsa-miR-6836-3p,
hsa-miR-6836-5p, hsa-miR-6837-5p, hsa-miR-6838-3p, hsa-miR-6838-5p, hsa-miR-6840-3p, hsa-miR-6841-3p, hsa-miR-6842-3p, hsa-miR-6842-5p, hsa-miR-6845-3p, hsa-miR-6846-5p, hsa-miR-6847-3p, hsa-miR-6848-5p, hsa-miR-6849-3p, hsa-miR-6851-5p, hsa-miR-6852-3p, hsa-miR-6852-5p, hsa-miR-6855-3p, hsa-miR-6855-5p, hsa-miR-6856-5p, hsa-miR-6858-3p, hsa-miR-6858-5p, hsa-miR-6859-3p, hsa-miR-6859-5p, hsa-miR-6860, hsa-miR-6861-5p,
hsa-miR-6862-3p, hsa-miR-6862-5p, hsa-miR-6864-3p, hsa-miR-6864-5p, hsa-miR-6865-3p, hsa-miR-6865-5p, hsa-miR-6866-5p, hsa-miR-6867-3p, hsa-miR-6867-5p, hsa-miR-6868-3p, hsa-miR-6871-5p, hsa-miR-6872-3p, hsa-miR-6873-3p, hsa-miR-6873-5p, hsa-miR-6875-3p, hsa-miR-6877-3p, hsa-miR-6877-5p, hsa-miR-6878-3p, hsa-miR-6878-5p, hsa-miR-6879-3p, hsa-miR-6879-5p, hsa-miR-6880-5p, hsa-miR-6881-5p, hsa-miR-6882-3p, hsa-miR-6882-5p,
hsa-miR-6883-3p, hsa-miR-6883-5p, hsa-miR-6884-3p, hsa-miR-6884-5p, hsa-miR-6885-3p, hsa-miR-6887-3p, hsa-miR-6888-5p, hsa-miR-6891-5p, hsa-miR-6892-5p, hsa-miR-6893-3p, hsa-miR-6893-5p, hsa-miR-6894-5p, hsa-miR-6895-3p, hsa-miR-6895-5p, hsa-miR-7-5p, hsa-miR-708-5p, hsa-miR-7106-5p, hsa-miR-7107-3p, hsa-miR-7109-3p, hsa-miR-711, hsa-miR-7110-3p, hsa-miR-7110-5p, hsa-miR-7112-5p, hsa-miR-7113-3p, hsa-miR-7113-5p,
hsa-miR-7114-5p, hsa-miR-7150, hsa-miR-7151-3p, hsa-miR-7152-3p, hsa-miR-7153-3p, hsa-miR-7153-5p, hsa-miR-7154-3p, hsa-miR-7154-5p, hsa-miR-7158-3p, hsa-miR-7159-5p, hsa-miR-7160-3p, hsa-miR-7160-5p, hsa-miR-7161-3p, hsa-miR-7161-5p, hsa-miR-744-3p, hsa-miR-744-5p, hsa-miR-7515, hsa-miR-759, hsa-miR-760, hsa-miR-761, hsa-miR-766-3p, hsa-miR-767-3p, hsa-miR-769-3p, hsa-miR-7703, hsa-miR-7706,
hsa-miR-7843-5p, hsa-miR-7844-5p, hsa-miR-7845-5p, hsa-miR-7848-3p, hsa-miR-7853-5p, hsa-miR-7854-3p, hsa-miR-7977, hsa-miR-8055, hsa-miR-8060, hsa-miR-8063, hsa-miR-8066, hsa-miR-8068, hsa-miR-8069, hsa-miR-8071, hsa-miR-8075, hsa-miR-8082, hsa-miR-8084, hsa-miR-8085, hsa-miR-8089, hsa-miR-8485, hsa-miR-873-5p, hsa-miR-875-3p, hsa-miR-877-3p, hsa-miR-877-5p, hsa-miR-885-3p,
hsa-miR-887-5p, hsa-miR-888-3p, hsa-miR-888-5p, hsa-miR-889-3p, hsa-miR-890, hsa-miR-892b, hsa-miR-9-3p, hsa-miR-9-5p, hsa-miR-920, hsa-miR-922, hsa-miR-924, hsa-miR-92a-1-5p, hsa-miR-92a-2-5p, hsa-miR-92a-3p, hsa-miR-92b-3p, hsa-miR-93-5p, hsa-miR-935, hsa-miR-937-5p, hsa-miR-939-3p, hsa-miR-939-5p, hsa-miR-940, hsa-miR-944, hsa-miR-95-5p, hsa-miR-9500, hsa-miR-96-5p,
hsa-miR-98-3p, hsa-miR-98-5p, hsa-miR-99a-5p, hsa-miR-99b-5p
